Organism: Drosophila melanogaster
Source: Gene Ontology annotations
Aspect: biological process
Evidence codes: IBA biological aspect of ancestor; IDA direct assay; IGI genetic interaction; IMP mutant phenotype

Genes annotated directly (6):
- Akt (Akt kinase): involved in, IDA PMID:12172554
- chico (chico): involved in, IBA
- Pdk1 (Phosphoinositide-dependent kinase 1): involved in, IMP PMID:10823906; IGI with Pten PMID:11752451
- Pi3K21B (Pi3K21B): involved in, IMP PMID:11832249
- Pi3K68D (Phosphatidylinositol 3-kinase 68D): involved in, IBA
- Pi3K92E (Phosphatidylinositol 3-kinase 92E): involved in, IMP PMID:10823906; IMP PMID:11832249; IMP PMID:30540251; IBA

GO term: phosphatidylinositol 3-kinase/protein kinase B signal transduction
An intracellular signaling cassette that starts with phosphatidylinositol 3-kinase (PI3K) activation, production of phosphatidylinositol 3-phosphate (PI3P), activation of PDK1, which recruits and ending with the activation of protein kinase B (PKB, also known as Akt). PI3K is activated by cell surface receptors. Note that PTEN is an inhibitor of the pathway.
Identifier: GO:0043491
Synonyms: phosphatidylinositol 3-kinase signaling/protein kinase B signal transduction; PI3K-PKB/Akt pathway; PI3K/Akt signal transduction; PI3K/PKB signal transduction
Parent terms: is a intracellular signaling cassette
